Organism: Nakaseomyces glabratus CBS 138
Source: Gene Ontology annotations
Aspect: molecular function
Evidence codes: ISM sequence model

Genes annotated directly (3):
- tE(CUC)2 (tRNA-Glu): enables, ISM PMID:9023104
- tE(CUC)3 (tRNA-Glu): enables, ISM PMID:9023104
- tE(CUC)1 (tRNA-Glu): enables, ISM PMID:9023104

GO term: GAG codon-amino acid adaptor activity
A triplet codon-amino acid adaptor activity that recognizes a GAG codon.
Identifier: GO:0033460
Parent terms: is a triplet codon-amino acid adaptor activity
